regulation of odontogenesis
Bos taurus, Gene Ontology annotations

Any process that modulates the frequency, rate or extent of the formation and development of a tooth or teeth.

Identifier: GO:0042481
Synonyms: regulation of tooth development
Parent terms: is a regulation of animal organ morphogenesis
Regulates: regulates odontogenesis
Child terms with annotated genes: positive regulation of odontogenesis (2)
Aspect: biological process
Evidence codes: IEA electronic annotation; ISS sequence or structural similarity

Genes annotated directly (2):
- MSX1 (msh homeobox 1): involved in, ISS
- SHH (sonic hedgehog signaling molecule): involved in, IEA

Further genes annotated to more specific terms (1):
- CD34 (CD34 molecule)
